Gene list: SNU201
Species: Homo sapiens
Database: Harmonizome dataset CCLE Cell Line Gene Expression Profiles
Description: cell line derived from central_nervous_system (Cancer Cell Line Encyclopedia)
Set type: cell line
Association: gene-cell line associations by differential expression of gene across cell lines
Measurement: gene expression by microarray

High expression (186):
CRYGS, TAB2, COL14A1, FBXO32, PRICKLE2, POPDC1, ARSF, RPRM, ARHGAP31, PCDHB10, GFAP, PCDHB16, ANGPT2, PCDHB8, NT5DC3, PLPP1, PRND, PLPP7, INAFM1, CCDC102B, PRRX1, SLC24A2, CRYAB, SH3BGR, PLXNA4,
FAM234A, GPM6A, TMTC1, FABP7, ANKFY1, STOML1, CXCL14, MAP1A, CRELD1, ROS1, MYLK, ANGPTL7, LMBRD1, SEMA5A, ZBTB20, CXXC5, G6PC3, MAP3K4, LRP1B, COL8A2, ROM1, GINM1, MRC2, GALNT13, CD81,
NR1D1, MAP4, GASK1B, APLN, DAPK2, CREB3, SRI, NDFIP1, HRCT1, SERAC1, FGFBP2, MGRN1, PI15, PSD3, CHST14, CD99L2, ITGA8, GOLGA1, MOG, SLC2A12, TLN2, C6orf89, CFI, SH3PXD2B, NDP,
MAFB, FTO, TEKT3, PRUNE2, PCDHB17P, LMCD1, KCNMB1, PTN, DLX5, PPARD, ANKS1B, DDO, SLC38A3, MAN1B1, UBFD1, THY1, TTTY10, ANGPT1, SULT1A1, KIFAP3, CDH11, PALLD, ITGA7, PCDHB15, LEFTY2,
C5orf15, VPS39, NKAIN3, PLXND1, IGF1, GLG1, GNAI2, GALNT10, MCC, SMPD1, PDE1C, PLCD4, GRIA3, SELENOP, DIPK1A, C6orf52, CTSO, NAV1, TRAM2, NPR2, CTNND2, CUEDC1, MYBPC1, CD276, FRZB,
AGPAT4, FGFRL1, DIRAS3, CHRDL1, MXRA5, DCLK2, SLN, VGLL4, ASPA, CERS5, LYPD1, SHROOM4, CDKL3, STK17A, TBC1D9B, MCHR1, PPIC, MFSD2A, STON1, PTPRB, PRKD1, PSD2, LAMP2, MAP1B, CHN1,
UBE2H, IFITM10, LSAMP, EPCIP, RNF217, SORCS3, FRMD7, IGSF1, RRAGA, IL17RC, DPT, PLEKHO2, CNTN6, ATXN1, CHI3L1, GEM, BHLHE41, GOPC, STIM1, PIPOX, DENND2B, LOC100505710, TOX, FBXL7, CYB5D2,
POTEKP, CLU, GPR107, CPA6, SCRG1, PAFAH1B1, CD99, PKM, GPRASP1, SPARCL1, PCDHB9

Low expression (313):
KCNH7, OR7C1, PLAA, LRIT1, TBC1D21, STPG1, DAZAP1, SPDYE1, RPS19, DDX21, RANBP1, AGAP11, DKFZp434L192, PPCS, ZMYND15, NUP50, MRPS31, ATXN3L, COL20A1, TAF1D, PRELID3B, MSI1, UCK2, LYVE1, HMGA1,
PNLIPRP3, POLR1D, HSD3B2, SERPINB13, RPL5, NRIP2, GJA5, SNHG15, IDO2, TIMM9, AGR3, UBE2T, PRR14L, PHF5A, TCF20, CST2, HYAL6P, PPA1, EIF3M, GTPBP4, METTL5, HAO2, PNN, CLEC12A, MIS18BP1,
WDR75, OR11A1, DDC, SUPT16H, CWC22, PRPS1L1, INTS6, TREML1, SSB, EEF1E1, RYR1, ZFAND1, KRTAP3-2, ICAM4, FBXW4P1, AP1G2, GPR20, KLK5, WDR89, WDR12, ADH6, SNRPD3, H2AC4, CEBPZ, CLDND2,
PABPC3, SOX14, LRRK1, RCE1, STAT6, OR51E2, HAAO, GJA8, WFDC11, CFAP92, ABCC11, LOC91450, XCR1, FKBP3, TNFRSF13B, CTLA4, TRMT5, EML2, TRPV4, NXPE4, FLG2, PYDC1, EXOSC1, CCAR1, DUOXA2,
DLL3, PRTN3, FRA10AC1, CHCHD1, DEFB126, SLC22A11, ALPG, CCDC71L, LINC00470, USP44, F2, KNCN, GDAP1L1, EXOSC8, LINC03040, PASK, B4GALT3, VCPKMT, NEMF, PAPOLA, TMEM69, RPL22L1, DMC1, NPM3, FKBP6,
TSLIG1, PPP4R3A, NET1, OR2L1P, TPT1, TSPEAR-AS2, LOC100130987, EIF5B, C11ORF48, IL34, STXBP2, RBM26, SRSF10, PUS1, SLC7A3, SIRPB2, SNW1, ABHD1, ZC3H8, OTX2, FRG1, ZNF195, NOP58, SOCS4, CALCA,
KIF20B, KIN, EDA, MTFP1, EDAR, ANP32B, ZBTB12, NR5A1, DPEP1, ATP5IF1, DNTTIP2, BAZ1A, C2orf15, ACE2, MTPAP, EOMES, NXF3, HOXA4, CAAP1, SACS-AS1, FAM204A, GRM5, MC3R, MITD1, PDCD11,
DNAAF2, PNP, WNT1, GTF3C3, SLC39A4, LILRB4, MMADHC, TCHH, FCN2, DGCR11, RPL31, CNIH1, SRL, SLC35G3, PPIG, LOC729164, SPTA1, WDR43, EIF3L, SVOPL, IGLON5, ACYP1, BRCA2, UCHL5, IL17RE,
PFDN2, RGS8, GPN3, OR2M4, NFKBIB, CBLIF, CHIA, HELLS, NACA4P, MCMBP, NOXO1, SNHG1, ING1, MRPL9, MAGEB2, HBM, CES4A, UPP2, SNORA72, VRK1, TUBGCP3, RMND5A, MTHFD2, SMC3, GPR174,
APOBEC2, ZDHHC8BP, BRIX1, PIM3, METTL3, FGD5, HOXC12, ZNF146, DCLRE1C, FAM162B, CCSER1, TAS2R7, SMNDC1, ARSG, IER3, AQP4, RRP7A, RPS3, SACK1F, ZNF670, XRCC3, PPRC1, SLC22A24, SLIRP, LHFPL3,
KLF14, EFCC1, LOC284788, MED6, RHAG, TAF5L, SNHG7, THOC5, CDH8, ERH, WFDC6, BICDL1, LOC100128554, MMP27, USP12, MYO7B, KLHL9, DCAF4L2, ESF1, CAPN14, RPL4, AFAP1-AS1, MATN4, UNC5A, MLLT10,
GABRD, GPALPP1, MRPS16, SLITRK5, HOXB4, GPATCH4, ENPP6, FUT5, ABRAXAS2, IFT74, TWNK, EIF3E, SIRAL2, PTPN5, SIGIRR, UPK1A, WBP2NL, GJA3, PROSER1, GABRR2, PNPT1, PDE2A, GPR63, NDUFA12, RABGGTA,
OR5V1, NEUROG3, ESCO1, HPS4, SLC22A8, KIR2DL1, SNHG5, MLXIPL, POLE2, FLJ35816, HTATIP2, UBXN10, NUDT15
